Organism: Homo sapiens
Source: miEAA, GO Annotations indirect mature

microRNAs (4):
hsa-let-7i-5p, hsa-miR-155-5p, hsa-miR-335-5p, hsa-miR-9-3p

microRNA set: negative regulation of saliva secretion (GO:1905747)
